# eosinophil chemotaxis (GO:0048245)

Organism: Mus musculus
Source: miEAA, GO Annotations indirect mature

microRNAs (24):
mmu-miR-10a-5p mmu-miR-10b-5p mmu-miR-1192 mmu-miR-122-5p mmu-miR-15a-5p mmu-miR-194-5p mmu-miR-214-3p mmu-miR-27a-3p mmu-miR-27b-3p mmu-miR-29a-3p mmu-miR-3086-3p mmu-miR-329-3p mmu-miR-33-5p mmu-miR-339-5p mmu-miR-3473c mmu-miR-362-3p mmu-miR-466i-3p mmu-miR-495-3p mmu-miR-543-3p mmu-miR-665-3p mmu-miR-673-5p mmu-miR-706 mmu-miR-758-3p mmu-miR-761
